DRAM1 (Homo sapiens): relations recorded in curated interaction databases

DRAM1 interacts with APP (BioGRID) [PMID 21832049]; C1orf21 (IntAct/BioGRID) [PMID 25416956]; CD164L2 (IntAct/BioGRID) [PMID 32296183]; CLRN1 (IntAct/BioGRID) [PMID 32296183]; CREB3 (IntAct/BioGRID) [PMID 21516116, 31515488]; EPS15 (IntAct/BioGRID) [PMID 35044719]; EVI2B (IntAct/BioGRID) [PMID 32296183]; GPR42 (IntAct/BioGRID) [PMID 32296183]; LRRC4C (IntAct/BioGRID) [PMID 32296183]; MS4A7 (IntAct/BioGRID) [PMID 32296183]; RIGI (BioGRID) [PMID 32513696]; TIMMDC1 (IntAct/BioGRID) [PMID 32296183].